Set: Tonsil-L2-CM Pre-non-Tfh
Species: Homo sapiens
Database: Enrichr library Azimuth 2023
Set type: marker genes of a cell type
Resource: https://azimuth.hubmapconsortium.org/

Genes (9):
- AK5 (adenylate kinase 5)
- DHRS3 (dehydrogenase/reductase 3)
- EPB41 (erythrocyte membrane protein band 4.1)
- LCK (LCK proto-oncogene, Src family tyrosine kinase)
- LDLRAP1 (low density lipoprotein receptor adaptor protein 1)
- MAN1C1 (mannosidase alpha class 1C member 1)
- PATJ (PATJ crumbs cell polarity complex component)
- RCAN3 (regulator of calcineurin 3)
- TNFRSF25 (TNF receptor superfamily member 25)
